receptor recycling (GO:0001881)
Mus musculus, miEAA, GO Annotations indirect mature

microRNAs (38):
- mmu-miR-10a-5p
- mmu-miR-10b-5p
- mmu-miR-1195
- mmu-miR-1199-5p
- mmu-miR-149-5p
- mmu-miR-190a-5p
- mmu-miR-1946a
- mmu-miR-1946b
- mmu-miR-19b-3p
- mmu-miR-24-3p
- mmu-miR-298-5p
- mmu-miR-301b-3p
- mmu-miR-3069-5p
- mmu-miR-3082-3p
- mmu-miR-3089-5p
- mmu-miR-30e-5p
- mmu-miR-339-5p
- mmu-miR-340-5p
- mmu-miR-34a-5p
- mmu-miR-34b-5p
- mmu-miR-34c-5p
- mmu-miR-363-5p
- mmu-miR-374b-5p
- mmu-miR-380-5p
- mmu-miR-425-5p
- mmu-miR-449a-5p
- mmu-miR-449b
- mmu-miR-449c-5p
- mmu-miR-466d-5p
- mmu-miR-466i-5p
- mmu-miR-466k
- mmu-miR-466l-5p
- mmu-miR-5135
- mmu-miR-546
- mmu-miR-694
- mmu-miR-706
- mmu-miR-876-5p
- mmu-miR-877-5p
